PHPT1 (Homo sapiens): relations recorded in MSigDB transcription factor motif sets

PHPT1 has its expression controlled by AHR; GTF2A1; GTF2A2; TFCP2.